abnormal interleukin-4 secretion
Mus musculus, Mouse Genome Informatics, Mammalian Phenotype annotations of single-gene genotypes

anomaly in the production or release of a soluble factor produced by activated T-cells that induces the expression of MHC class II genes and FC receptors on B-cells and causes their proliferation and differentiation; it also acts on T-cells, mast cells and several other hematopoietic lineage cells

Identifier: MP:0008698
Synonyms: abnormal B cell stimulatory factor-1 secretion; abnormal B-cell growth factor-1 secretion; abnormal B-cell growth factor-I secretion; abnormal B-cell proliferating factor secretion; abnormal B-cell stimulating factor-1 secretion; abnormal B-cell stimulatory factor 1 secretion
Parent terms: is a abnormal interleukin secretion
Child terms with annotated genes: increased interleukin-4 secretion (57); decreased interleukin-4 secretion (70)

Genes whose perturbation gives this phenotype (4):
- Cd1d1 (CD1d1 antigen): Cd1d1<tm1.1Boes>/Cd1d1<tm1.1Boes> PMID:19587020
- Fyn (Fyn proto-oncogene, Src family tyrosine kinase): Fyn<tm1Rmp>/Fyn<tm1Rmp> PMID:11306441
- Il13 (interleukin 13): Il4/Il13<tm3Anjm>/Il4/Il13<tm3Anjm> PMID:11591797
- Il4 (interleukin 4): Il4<tm1Nnt>/Il4<tm1Nnt> PMID:11591797; Il4/Il13<tm3Anjm>/Il4/Il13<tm3Anjm> PMID:11591797

Further genes annotated to more specific terms (118):
- Stat6 (signal transducer and activator of transcription 6)
- Tmem219 (transmembrane protein 219)
- Hcst (hematopoietic cell signal transducer)
- C3ar1 (complement component 3a receptor 1)
- Il25 (interleukin 25)
- Gpr34 (G protein-coupled receptor 34)
- Ms4a4a (membrane-spanning 4-domains, subfamily A, member 4A)
- Mmp9 (matrix metallopeptidase 9)
- Il4ra (interleukin 4 receptor, alpha)
- E2f1 (E2F transcription factor 1)
- Map4k3 (mitogen-activated protein kinase kinase kinase kinase 3)
- Maf (MAF bZIP transcription factor)
- Mir21a (microRNA 21a)
- Il17b (interleukin 17B)
- Samsn1 (SAM domain, SH3 domain and nuclear localization signals, 1)
- Tnfsf14 (tumor necrosis factor (ligand) superfamily, member 14)
- Sbsn (suprabasin)
- Batf (basic leucine zipper transcription factor, ATF-like)
- Prkcq (protein kinase C, theta)
- Mir155 (microRNA 155)
- Il6 (interleukin 6)
- Flg (filaggrin)
- Il1b (interleukin 1 beta)
- Mif (macrophage migration inhibitory factor (glycosylation-inhibiting factor))
- Dmd (dystrophin, muscular dystrophy)
- Il20rb (interleukin 20 receptor beta)
- Ifnb1 (interferon beta 1, fibroblast)
- Mgat5 (mannoside acetylglucosaminyltransferase 5)
- Sirt7 (sirtuin 7)
- B2m (beta-2 microglobulin)
- Gpr84 (G protein-coupled receptor 84)
- 1700016L21Rik (RIKEN cDNA 1700016L21 gene)
- Mefv (Mediterranean fever)
- Il6st (interleukin 6 signal transducer)
- Havcr1 (hepatitis A virus cellular receptor 1)
- Rbpj (recombination signal binding protein for immunoglobulin kappa J region)
- Ccrl2 (C-C motif chemokine receptor-like 2)
- Nfkb1 (nuclear factor of kappa light polypeptide gene enhancer in B cells 1, p105)
- Vipr2 (vasoactive intestinal peptide receptor 2)
- Klra8 (killer cell lectin-like receptor, subfamily A, member 8)
- Rftn1 (raftlin lipid raft linker 1)
- Enpp3 (ectonucleotide pyrophosphatase/phosphodiesterase 3)
- Tnfaip8l2 (tumor necrosis factor, alpha-induced protein 8-like 2)
- Eif2ak2 (eukaryotic translation initiation factor 2-alpha kinase 2)
- Il21r (interleukin 21 receptor)
- Hrh1 (histamine receptor H1)
- Ahnak (AHNAK nucleoprotein)
- Ppp3ca (protein phosphatase 3, catalytic subunit, alpha isoform)
- Dusp22 (dual specificity phosphatase 22)
- Clnk (cytokine-dependent hematopoietic cell linker)
- Spp1 (secreted phosphoprotein 1)
- Mirc14
- Orai1 (ORAI calcium release-activated calcium modulator 1)
- Rasal3 (RAS protein activator like 3)
- Sh2d2a (SH2 domain containing 2A)
- Tnfrsf9 (tumor necrosis factor receptor superfamily, member 9)
- Tnfsf13 (tumor necrosis factor (ligand) superfamily, member 13)
- Stk4 (serine/threonine kinase 4)
- Rsad2 (radical S-adenosyl methionine domain containing 2)
- Retnla (resistin like alpha)
- Cd28 (CD28 antigen)
- Vav1 (vav guanine nucleotide exchange factor 1)
- Icosl (icos ligand)
- Ctla4 (cytotoxic T-lymphocyte-associated protein 4)
- Tnfsf4 (tumor necrosis factor (ligand) superfamily, member 4)
- Sash3 (SAM and SH3 domain containing 3)
- Cd1 (CD1 antigen complex)
- Ebi3 (Epstein-Barr virus induced gene 3)
- Slc33a1 (solute carrier family 33 (acetyl-CoA transporter), member 1)
- Cadm1 (cell adhesion molecule 1)
- Socs4 (suppressor of cytokine signaling 4)
- Dusp4 (dual specificity phosphatase 4)
- Tcra (T cell receptor alpha chain)
- Atf3 (activating transcription factor 3)
- Nfatc1 (nuclear factor of activated T cells, cytoplasmic, calcineurin dependent 1)
- Ifng (interferon gamma)
- Itk (IL2 inducible T cell kinase)
- Nfkb2 (nuclear factor of kappa light polypeptide gene enhancer in B cells 2, p49/p100)
- Ctse (cathepsin E)
- Cd274 (CD274 antigen)
- Il1rl1 (interleukin 1 receptor-like 1)
- Nfatc2ip (nuclear factor of activated T cells, cytoplasmic, calcineurin dependent 2 interacting protein)
- Mbp (myelin basic protein)
- Ccr5 (C-C motif chemokine receptor 5)
- Col10a1 (collagen, type X, alpha 1)
- Igha (immunoglobulin heavy constant alpha)
- Nfatc2 (nuclear factor of activated T cells, cytoplasmic, calcineurin dependent 2)
- Gimap5 (GTPase, IMAP family member 5)
- Ccr6 (C-C motif chemokine receptor 6)
- Slamf6 (SLAM family member 6)
- Il2rg (interleukin 2 receptor, gamma chain)
- Il27ra (interleukin 27 receptor, alpha)
- Fpr2 (formyl peptide receptor 2)
- Tnfsf11 (tumor necrosis factor (ligand) superfamily, member 11)
- Mgl2 (macrophage galactose N-acetyl-galactosamine specific lectin 2)
- Pou2af1 (POU domain, class 2, associating factor 1)
- Tcra-J (T cell receptor alpha, joining region)
- Ccr4 (C-C motif chemokine receptor 4)
- Gadd45b (growth arrest and DNA-damage-inducible 45 beta)
- Cd300lf (CD300 molecule like family member F)
- Icos (inducible T cell co-stimulator)
- Bhlhe41 (basic helix-loop-helix family, member e41)
- Ppia (peptidylprolyl isomerase A)
- Cish (cytokine inducible SH2-containing protein)
- Ccl2 (C-C motif chemokine ligand 2)
- Chi3l1 (chitinase 3 like 1)
- Cxcl16 (C-X-C motif chemokine ligand 16)
- Rad50 (RAD50 double strand break repair protein)
- Stat4 (signal transducer and activator of transcription 4)
- Vtcn1 (V-set domain containing T cell activation inhibitor 1)
- Il13ra2 (interleukin 13 receptor, alpha 2)
- Mark2 (MAP/microtubule affinity regulating kinase 2)
- Tnfrsf21 (tumor necrosis factor receptor superfamily, member 21)
- Dtx1 (deltex 1, E3 ubiquitin ligase)
- Rnf128 (ring finger protein 128)
- Nfil3 (nuclear factor, interleukin 3, regulated)
- Lat (linker for activation of T cells)
- Arhgef5 (Rho guanine nucleotide exchange factor 5)
